tRNA (m7G46) methyltransferase complex
Xenopus tropicalis, Gene Ontology annotations

A protein complex involved in the catalysis of the formation of the modified nucleotide 7-methylguanine (at position 46 in certain tRNAs, such as tRNA(phe) and tRNA(met). In yeast, it is a heterotetramer of two subunits, Trm8 (catalytic) and Trm82 (WD repeat).

Identifier: GO:0106143
Synonyms: Trm8-Trm82 complex; tRNA (m7G46) methyltransferase; tRNA m7G methylation complex
Parent terms: is a tRNA methyltransferase complex
Aspect: cellular component
Evidence codes: IEA electronic annotation; ISS sequence or structural similarity

Genes annotated directly (1):
- mettl1 (methyltransferase 1, tRNA methylguanosine): part of, ISS; IEA
